ubiquitin-like protein ligase activity (GO:0061659)
Saccharomyces cerevisiae, YeastEnrichr library GO Molecular Function 2018

Set type: genes annotated to a Gene Ontology molecular function

Genes (25):
- RKR1 (ubiquitin-protein ligase RKR1)
- SAN1 (ubiquitin-protein ligase SAN1)
- APC5 (anaphase promoting complex subunit 5)
- WSS1 (metalloendopeptidase WSS1)
- CDC34 (SCF E2 ubiquitin-protein ligase catalytic subunit CDC34)
- HEL1 (E3 ubiquitin-protein ligase HEL1)
- RAD18 (E3 ubiquitin-protein ligase RAD18)
- UBR1 (E3 ubiquitin-protein ligase UBR1)
- APC1 (anaphase promoting complex subunit 1)
- CDC4 (SCF ubiquitin ligase complex subunit CDC4)
- TUL1 (ubiquitin-protein ligase TUL1)
- SKP1 (SCF ubiquitin ligase subunit SKP1)
- CUL3 (cullin CUL3)
- DOC1 (anaphase promoting complex subunit DOC1)
- HRD1 (E3 ubiquitin-protein ligase HRD1)
- ITT1 (RBR-type E3 ubiquitin transferase)
- HRT1 (SCF ubiquitin ligase complex subunit HRT1)
- CDC53 (cullin CDC53)
- SSM4 (E3 ubiquitin-protein ligase SSM4)
- RSP5 (NEDD4 family E3 ubiquitin-protein ligase)
- DIA2 (DNA-binding SCF ubiquitin ligase subunit DIA2)
- TOM1 (E3 ubiquitin-protein ligase TOM1)
- UBR2 (putative ubiquitin-protein ligase UBR2)
- SSL1 (TFIIH/NER complex subunit SSL1)
- APC11 (anaphase promoting complex subunit 11)
